# Hearing Loss, Noise-Induced

Organism: Homo sapiens
Source: Harmonizome dataset CTD Gene-Disease Associations
Set type: disease
Association: gene-disease associations by manual literature curation
Measurement: association by literature curation

Genes (22):
MIR331, MIR190B, MIR146B, MIR30E, MIR30D, MIR381, TAOK1, MIR130B, KCNQ4, KCNQ1, OGG1, KCNE1, MIR339, MIR186, MIR183, MIR107, MIR10A, MIR429, MIR99B, MIR532, MIR200C, MIR325

Link: http://ctdbase.org/detail.go?type=disease&acc=MESH:D006317
